Transcription factor: KLF6 (KLF transcription factor 6)
Species: Homo sapiens
Database: ChEA3 tissue library, pancreas
Content: genes co-expressed with the factor in samples of this tissue

Co-expressed genes (300):
BBC3, ITPKC, CLDN4, ZFP36L1, PTGDS, PRSS8, PLAUR, DUSP1, IL4R, IER2, ZSWIM4, SERINC2, ATF3, JUP, CTB-60B18.10, LCNL1, METRNL, TMPRSS2, FOSL2, KLF4, PLK3, KCNA7, SDC1, KRT81, CNOT12,
KRT87P, SPINT1, RHOB, TMC7, MVP, JUN, ZFP36, PRSS22, BAIAP2L1, INAVA, KIAA1217, EFNA1, MED25, TICAM1, CAPG, KPNA7, RXFP1, RELB, TTC7A, SFXN3, MELTF, ZC3H12A, CAST, RNF149, ABTB1,
ZBTB7A, TRIM47, NECTIN4, PTK6, BHLHE40, MIDN, TRIP10, SOCS3, ADAMTS1, NECTIN2, RRAS, PLOD3, DAPK3, CCDC9, EGR1, RP11-270F18.2, NTF4, IL2RG, GAA, SRC, RTKN, CREB3L1, MGRN1, LHB, CHST15,
CLIC3, MGLL, VMP1, RHBDF1, RIPK4, LAD1, LFNG, STX4, LZTS2, FBLIM1, PMEPA1, PHLDA3, FZR1, RP11-120K18.3, GAS6, MMP23B, KRT85, PKP3, LSR, CXCL16, STXBP2, ZYX, RP11-696F10.1, TNFRSF10B, RIPK3,
CH507-42P11.8, ABTB2, RP11-420B22.2, FHIP1B, MARK2, ZMIZ2, MAN2B1, GPR108, FAM20C, OGFR, CTDSP1, BCL3, TMBIM1, SHKBP1, MAPK3, TGIF1, MXRA8, PPP1R15A, B3GNT3, SLC22A3, PML, CACNB3, SH2D3A, RHBDF2, VASN,
LRRFIP1, IL22RA1, MICALL2, EFNB1, PLXNA3, RNPEPL1, PNPLA2, CGN, ARHGDIA, GRN, SPINT4, CTSD, RBMS1, SHROOM1, MRTFA, SH3RF2, PPARD, CEACAM1, RHOC, SMURF1, IGSF8, NFKB2, ERBB3, RRBP1, EPS8L2,
NRBP2, MIER2, MMRN2, SLC27A3, TNIP1, DOCK6, GTF2IRD1, LMTK3, AC073150.6, CARD10, TNFAIP3, NAA60, C3orf52, DMWD, RARA, OSBPL3, ELF3, STAP2, THBS3, LGALS9, HDAC7, PHETA1, LRCH4, REXO1, CTD-2105E13.6,
FOSB, IKBKB, LMNTD2, LMO7, FSTL3, ZNF710, CPZ, KRT86, PLEKHM1, MYO15B, LRFN4, TJP2, RNF39, TM4SF1, LDLR, FUT3, IQCE, NFKBIA, NUMBL, LTBP4, RASSF7, AP001052.1, PLEKHA7, SIDT2, SDC4,
KDM6B, DHX58, TRIB1, MYH16, CSNK1E, ITGB8, ANXA11, IMMP1LP1, RP11-129B9.2, SLC49A3, PRKCD, AC007327.6, DSG2, KCNN4, DOT1L, SLC38A5, TMC4, HGS, F11R, CCDC120, AGAP3, RAC1, RTEL1-TNFRSF6B, CFH, LIME1,
SLC39A13, PARP12, TRAF1, MGAT4B, GRK2, HSF1, KLC3, DPP9, QSOX1, RP11-236F9.2, SIGLEC15, FCGRT, MYO6, COX6B2, ECE1, PLEKHM1P1, CYTH1, SF3A2, PACS1, ETS2, RUNX1, CYTH2, PLEKHG6, CABP4, RAB43,
DNM2, NIBAN2, PGAP6, USP53, KIAA0930, MROH6, TEAD3, SDCBP2, DAB2IP, ARHGAP32, LIPE, RP11-1007J8.1, SUN2, ZFP36L2, CD74, DLGAP4, TRIM8, CLDN23, RP11-460E7.8, PRR12, LGALS3BP, PRKD2, GCKR, KMT5C, CPM,
VPS37B, TRAF4, TP53I11, TMEM44, ACBD4, ANO9, FA2H, BICRA, SLC12A4, IL32, MAFK, IGSF9, UBALD1, PAGE5, CLCF1, PXDC1, SEMA4A, SBNO2, SLC8B1, ICOSLG, RP11-274B21.2, RFNG, DUSP10, LPCAT4, CBLC
